Compounds and their targets, Probes & Drugs
Organism: Homo sapiens
Each line gives the genes, then the name.

RHODESAIN (covalent) -> PD136520
RHODESAIN (covalent) -> PD136784
RHODESAIN (covalent) -> PD136786
RHODESAIN (covalent) -> PD136920
RHODESAIN (covalent) -> PD170321
RHODESAIN (covalent) -> PD170323
RHODESAIN (covalent) -> PD170325
RHODESAIN (covalent) -> PD170327
RHODESAIN (covalent) -> PD170329
RHODESAIN (covalent) -> PD170331
RHODESAIN (covalent) -> PD170333
RHODESAIN (covalent) -> PD170335
RHODESAIN (covalent) -> PD170337
RHODESAIN (covalent) -> PD170339
RHODESAIN (covalent) -> PD170341
RHODESAIN (covalent) -> PD170342
RHODESAIN (covalent) -> PD170344
RHODESAIN (covalent) -> PD170346
RHODESAIN (covalent) -> PD170348
RHODESAIN (covalent) -> PD224643
RHODESAIN (covalent) -> PD224647
RHODESAIN (covalent) -> PD224648
RHODESAIN (covalent) -> PD224649
RHODESAIN (covalent) -> PD224650
RHODESAIN (covalent) -> PD224819
RHODESAIN (covalent); CTSB (covalent) -> PD136066
RHODESAIN (covalent); CTSB (covalent) -> PD136070
RHODESAIN (covalent); CTSB (covalent) -> PD136072
RHODESAIN (covalent); CTSB (covalent) -> PD136074
RHODESAIN (covalent; biochemical pActivity 4.36) -> PD224644
RHODESAIN (covalent; biochemical pActivity 4.62) -> PD224645
RHODESAIN (covalent; biochemical pActivity 5.14) -> PD224646
RHODESAIN (covalent; biochemical pActivity 5.57); CTSB (covalent) -> PD136076
RHODESAIN (covalent; biochemical pActivity 5.75); CTSL (covalent; biochemical pActivity 4.4); CTSB (covalent) -> PD136052
RHODESAIN (covalent; biochemical pActivity 6.0); CTSL (covalent; biochemical pActivity 4.51); CTSB (covalent) -> PD136056
RHODESAIN (covalent; biochemical pActivity 6.1) -> PD170319
RHODESAIN (covalent; biochemical pActivity 6.28) -> PD224761
RHODESAIN (covalent; biochemical pActivity 6.4); CTSB (covalent; biochemical pActivity 4.65) -> PD136064
RHODESAIN (covalent; biochemical pActivity 6.42) -> PD224797
RHODESAIN (covalent; biochemical pActivity 6.46) -> PD224805
